Phenotype: abnormal cellular hemoglobin content
Species: Mus musculus
Database: Mouse Genome Informatics, Mammalian Phenotype annotations of single-gene genotypes
Description: anomaly in the mean of the red blood cell hemoglobin concentration (RBC CH) histogram, which represents the distribution of red blood cells by the amount of hemoglobin present in each individual cell independent of cell volume
Identifier: MP:0008954
Synonyms: abnormal cellular haemoglobin content; abnormal CH; abnormal corpuscular haemoglobin content; abnormal corpuscular hemoglobin content
Parent terms: is a abnormal hemoglobin content
Child terms with annotated genes: increased cellular hemoglobin content (1); decreased cellular hemoglobin content (8)

Genes whose perturbation gives this phenotype (1):
- Kel (Kell metallo-endopeptidase): Kel<tm1Slee>/Kel<tm1Slee> PMID:19544475

Further genes annotated to more specific terms (9):
- Tmem14c (transmembrane protein 14C)
- Slc11a2 (solute carrier family 11 (proton-coupled divalent metal ion transporters), member 2)
- Epb41 (erythrocyte membrane protein band 4.1)
- Ank1 (ankyrin 1, erythroid)
- Tfr2 (transferrin receptor 2)
- Sptb (spectrin beta, erythrocytic)
- Slc25a37 (solute carrier family 25, member 37)
- Spta1 (spectrin alpha, erythrocytic 1)
- Jak1 (Janus kinase 1)
